Organism: Homo sapiens
Source: Enrichr
Each entry lists genes associated with a disease.

Myxedema: TES, CKMT2, ATP6V1A, ACOT8, EFL1
Myxoid liposarcoma: NR4A3, TAF15, ATF1, PYROXD2, LSM4
Nail disease: SEH1L, ESCO1, ZNF519, RSPO4, PLCD1, CEP76
Necrotizing fasciitis: RPS16, CRP, MYOM2, NLRP11, FBXO3, SPEG, AAK1, RIBC2
Nelson syndrome: POMC, TRH, PRL, CRH, LAMTOR5
Neonatal abstinence syndrome: OPRD1, PNOC, WDR5, MED10, OPRK1, HYLS1, LY96
Niemann-Pick disease: NPC2, SMPD1, NPC1
Nephrogenic diabetes insipidus: MIP, AQP7, SAG, BSND, CLCNKA, SCTR, AQP4, ARHGAP4
Nephrosis: TJP2, TMEM244, GLT1D1, ARHGAP20, TIAM1
Neuritis: EDA, AIMP1, SCGB3A1, MLLT1, LRP11
Neuroaxonal dystrophy: SYT4, TTPA, NAGA, NALCN, PLA2G6, TECPR2
Neuroblastoma: HACE1, LMO1, LIN28B, PRL, BARD1, ALK
Neurofibroma: TEFM, UTP6, MLANA, CREB3L2, ADAP2, LRRC37B
Neurogenic bowel: PTGIS, POU3F1, RPL34, LMNB1, LY96, KIDINS220, TRI-AAT9
Neuroleptic malignant syndrome: PPP5C, RYR1, MB, CYP2D6, NHLRC1, HTR1A
Neuronal intestinal dysplasia: DUSP23, DUSP4, SLC16A2, NID1, TLX1, GFRA1
Nevoid basal cell carcinoma syndrome: SHH, SMO, PTCH2, GAS1, SUFU, PTCH1, GLI2, GLI1
Newborn respiratory distress syndrome: COQ4, PCYT1B, CHPT1, SAP18, LPCAT1, SAT2, MBOAT1
Nonepidermolytic palmoplantar keratoderma: RHBDF1, AANAT, SEC14L1, HELZ, EVPL, HID1, CYGB
Noonan syndrome: NRAS, BRAF, KRAS, RAF1, SOS1
Occult macular dystrophy: MSRA, KCNV2, CRYGB, PCM1, RING1, RP1L1
Ocular cancer: RB1, BAP1, GNA11, GNAQ, SF3B1, TP53
Ocular hypotension: MOXD1, BABAM2, ALDH1A3, ZIC1, WFDC1, OTX1, PKD1P1
Oculoauricular syndrome: EPHA6, SMOC1, HMX1, HOXA7, GLIS2, HMX3
Ogden syndrome: NAA50, NAA10, NAA15, NAA25, STRA6, BCOR
Ohdo syndrome: ALAS2, YWHAE, KAT6B, FOXL2, MED13L
Olivopontocerebellar atrophy: PLEKHG4, ATXN3, ATXN2, MAP1B, LMAN2L, TTC19, SNCA, NOP56
Onchocerciasis: ONECUT3, KCNMA1, OSBPL2, FBXO38, RNASE13, CALR, RNASE2
Optic disk drusen: MFRP, SPRED1, INSC, RS1
Optic neuritis: MOG, UBL4A, IFNB1, POU4F1, CCNDBP1
Oral squamous cell carcinoma: SENP5, SERPINB3, ZNF639, TECR, LTO1, FAM168A, ATP6V1C1, ZNF510
Ornithosis: SNAPIN, BIN3, NCF4, ASZ1, G3BP1, CREG1, ZBTB32, CD40LG
Oropharynx cancer: DELEC1, FAM186B, LHPP, OR52N2, GP5, GPN1
Osgood-Schlatter's disease: FRZB, NDUFB9, CHD7, HBD, PRF1
Ossifying fibromyxoid tumor: ZC3H7B, MEAF6, PHF1, SLC1A6, BCORL1
Lung adenoma: LMNTD1, C18orf54, PTPN23, IRAG2, KRAS, SAMD14, RAF1
Osteoblastoma: ZNF133, ZNRF3, SPARC, TUBA1C, CALD1, ADCY1, USP6, KREMEN1
Osteochondrodysplasia: EVC, COL2A1, NPR2, SLC35D1, COL11A2, DYM, COL11A1, FLNB
Osteopoikilosis: FAM3C, HMGA2, MRO, GZMH, LEMD3
Osteosarcoma: ADAMTS17, GRM4, ADAMTS6, DLEU1, TP53

Collection: Jensen DISEASES
